Transcription factor: NCOA1 (nuclear receptor coactivator 1)
Species: Homo sapiens
Database: ChEA3 tissue library, innate immunity
Content: genes co-expressed with the factor in samples of this tissue

Co-expressed genes (300):
TNKS2, SHOC2, ANKIB1, RNF38, FRS2, FAM76B, EPC2, MED13L, TAB3, BLTP1, PBRM1, RALGAPB, KAT2B, SETD2, TRIM44, HIPK1, DHX36, SYNRG, TMEM131, TCF20, ARHGAP5, ZRANB1, TSPAN13, SENP6, PPP4R3A,
ZNF518B, NR2C2, FRYL, PRKAR2B, SMC5, DYRK1A, BMPR2, PRDM11, ZXDB, SBF2, BRD10, SMAD4, TTBK2, CPLANE1, RB1CC1, RAB11FIP2, MAPK8, CNTNAP1, APC, FBXW7, PPP4R3B, KAT6A, SOS2, COBL, MIER3,
CHD8, ZNF558, IPMK, WAC, BRWD3, ERCC6L2, MOB1B, LRRC37A16P, FMR1, TSC22D2, MIA3, SP4, LATS1, CUL4B, DDX6, KANSL1L, ITPRID2, TSTD2, TAOK1, RTF1, USP9X, RAMP2, KSR1, SOS1, AZIN1,
SNRK, SMARCA5, PKN2, ARID1B, ERC1, CSDE1, VEZF1, MAP1A, RNF11, ZMYM4, NCOA6, KANSL1, ATF7IP, CCDC82, MYO9A, ERBIN, WDR47, FLNB, ZBTB41, UTP14C, MED13, STRN, SLK, PHF2, ZFP28,
CCSER2, AGTPBP1, ZFP91, PPM1A, TTC17, HSPA13, ARFGEF1, USP9Y, FAM3C2P, CGGBP1, LANCL1, RNF169, PCNX4, RALGAPA1, ZNF484, CHD1, SLMAP, SCAF8, ZSCAN29, TMOD3, ALMS1, ATP8A1, APPL1, YME1L1, DDX3X,
EIF4ENIF1, HECTD4, PHF20L1, LEMD3, RBM27, USF3, KDM3B, USP34, DMTF1, BDP1, ZNF624, APPBP2, KMT2A, MON2, PHC3, BCL2L13, CILK1, NF1, AGO4, CNOT6, FER, SIPA1L2, CAPN7, TMCC1, POU3F1,
TRIO, BTBD3, MTMR3, SECISBP2L, GSK3B, ZNF644, WDR48, WDR44, TXNDC16, DNAJC6, EXOC5, PANK3, SMG1, SESTD1, SIN3A, WDR19, KIDINS220, ADD1, TP53BP1, NCOA2, UBXN2A, SERINC1, ARID4B, MAP4K5, OSBP,
ARL13B, PUM2, PRKCE, GOLM2, NOTCH2, MLLT10, RNMT, ZFPM2, DMD, BBX, PHF3, ROCK2, VEZT, SUCO, GOLGB1, B4GALT6, MAN1A2, FUBP1, ZMYND11, RAB33B, AKAP9, PPM1B, ZBTB10, CCDC120, CEP126,
BOD1L1, SOCS5, WIPF2, USP47, ZNF148, PJA2, C1GALT1, DENND5B, ZMYM2, PPP3CB, KIF27, KAT6B, ANKRD17, EPC1, BRAF, MACO1, DOP1A, FAM169A, SMCHD1, TECPR2, UBR3, NXPE3, ZNF12, DIPK2A, GOLGA4,
GAB1, KIF5B, UBXN7, EIF4A2, RANBP9, GNE, ZBTB44, ATG2B, ZBTB18, OR2C3, CSRNP2, NSD3, SECISBP2, LCOR, RGPD8, CEP290, SLC12A2, NIPBL, MTMR1, CBFA2T2, USP25, OTUD3, USP24, REV3L, ANKRD26,
KLHL9, STAG1, LZTFL1, ATF2, SRGAP2C, MIGA1, DCK, JMY, USP32, RIMKLB, CERS6, UBA6, GPATCH8, MACF1, CHD6, HACE1, KDM3A, EXOC6B, ZYG11B, YTHDC1, ZFP90, AP2B1, DCAF17, RABGAP1, NBPF10,
RSBN1, TRIM23, ACBD5, UBE3A, CLIP1, MIB1, PIK3CA, ICE1, ANKRD13C, OXSR1, CLASP1, DNAJB14, RCBTB1, TMEM170B, SAP130, KMT5B, SAMD8, YLPM1, EPHA4, DDHD2, ZDHHC17, FBXO11, BCLAF3, FXR1, USP42
